Organism: Homo sapiens
Source: Alliance of Genome Resources disease annotations
Evidence codes: IEP expression pattern

Associated genes (1):
- GPX3 (glutathione peroxidase 3): marker, IEP PMID:8476834

Disease: mild pre-eclampsia
A pre-eclampsia characterized by the presence of hypertension without evidence of end-organ damage, in a woman who was normotensive before 20 weeks' gestation.
Identifier: DOID:10590
Parent terms: is a pre-eclampsia
